Organism: Gallus gallus
Source: Gene Ontology annotations
Aspect: biological process
Evidence codes: IEA electronic annotation

Genes annotated directly (1):
- RARA (retinoic acid receptor alpha): involved in, IEA

GO term: Sertoli cell fate commitment
The process in which the cellular identity of Sertoli cells is acquired and determined.
Identifier: GO:0060010
Parent terms: is a developmental process involved in reproduction; is a epithelial cell fate commitment; part of Sertoli cell differentiation
